Organism: Homo sapiens
Source: ChEA3 tissue library, skin
Content: genes co-expressed with the factor in samples of this tissue

Co-expressed genes (300):
SSTR2, ZNF506, ZBTB8B, SLC35E3, ZNF26, CA5A, RPS6KA5, CHST12, ZNF774, TOGARAM2, KLHL33, CDKL5, LRRC74B, SAG, MCF2L2, EYS, KIR3DX1, RP11-307A17.2, GSG1, MGAT4C, ZBTB25, HNRNPA1P54, PCDHA4, XKR4, ZNF713,
KCNMB1, NEK5, ZNF383, FAM221A, HCAR1, ZNF844, ZNF554, SCAND2P, SPATA6L, C4orf36, USHBP1, CCDC30, NIBAN3, C5AR2, MPLKIP, ASB3, ZNF793, ACBD7, OPHN1, NUGGC, UNC13C, ORC4, KLRD1, NPFFR1, GALR1,
GLIPR1L2, ZNF556, SLC60A2, AP4S1, CYSLTR1, ZNF527, PTGES3L, MOGAT3, RP11-111M22.2, TRIM73, ZNF382, WDPCP, SLC25A16, L2HGDH, CFAP92, NKAP, ODF2L, RP11-153M7.3, RSKR, FCAR, OPRD1, LINC02898, RP5-1000K24.2, CEP43, TFAP4,
PLEKHD1, RP11-286N22.8, HTRA4, OLA1P3, CNKSR3, ADAMTSL3, PGM5P2, CHRNA7, GPALPP1, USP8, ZDHHC15, TMC2, RPAP2, ZNF397, FTO, SIGLEC10, RNFT2, RIMS2, NOPCHAP1, C2orf81, ZBTB8A, ZNF101, ZNF519, HELB, PDE4C,
PARP15, ZNF431, CFAP54, POU5F2, SLC29A4, SPIRE2, ZNF200, SLC9A4, FAM228B, PIAS2, RP11-15G8.1, TCTN1, FAM227A, CTCFL, MORN3, TPH2, OR7D2, TCAF2, C12orf76, MYH7B, ZNF320, ZNF70, CCDC122, TSLIG3C, ZNF99,
MOBP, CHST6, ZNF665, LRRC57, CNR2, MAPKAPK5, LDHAL6CP, CACNG8, ZNF766, WDR31, AC073065.3, PPP5D1P, ATP9B, EFHC1, KPNA5, CFAP69, HERC2P8, FRRS1L, KYNU, EFCAB11, KIF6, INTS6, HERC2P5, FAM241A, CRPPA,
TLCD2, STK31, KLB, HIF3A, RNF125, CYP3A5, ZFP14, MDM4, MIPOL1, AP3B2, MBD5, AGO3, DMAC2L, ZNF37BP, FRK, RP11-455G16.1, XKR9, LINC02210, F2RL3, FSIP2, A1BG, KCNB1, RP11-169L17.3, KCNV1, CLN5,
ACSM2B, METTL2B, CDH7, CCDC90B, PDE6A, INTU, ZNF37A, GTF2IRD2, CNDP1, ZC3H8, SHISA9, ZNF471, SCAI, CTD-2554C21.2, ACTR3B, ABHD18, SCRG1, AICDA, SULT1B1, CACNA1D, TMEM192, XRCC2, EXOSC6, PKD1L2, HTN1,
KIAA1328, NCMAP, FGF13, ZNF8, CCL16, CTB-134H23.3, SFT2D2, ASTN2, IGSF6, HINFP, ADH4, TMEM213, MS4A10, C4BPB, C2orf92, NXNL2, ZNG1E, MTRFR, ZNF829, TCF23, HAMP, SLC35A3, COL28A1, CROCCP3, SFXN2,
PTGR2, TIPE1, SULT1C2, FFAR2, EFCAB3, EFCAB6, ANKS4B, MTO1, POTEC, PCDHA9, CCDC144A, RP11-44F14.1, DYNAP, TMEM212, SLC36A2, CYP1A2, TPH1, ZNF154, TRIM72, EFCAB12, PGBD4, TMEM182, SLC25A45, MAP3K15, SCIMP,
RPLP0P2, SPIB, RASGRP3, SLFN12L, MYLK3, STARD8, PLCE1, GEMIN6, DDX25, PSMG4, GPR137C, CRYBB2P1, YAF2, DRAXIN, ZNF765, TMEM116, FER1L5, MEFV, PPIP5K2, CATSPERG, SLC14A2, CDC20B, GABPB2, CRX, ZNF268,
ZNF674, TRIM52, RGR, VPS13B, SCART1, IYD, ZNF587, IL12RB1, TFPI, CAPS, IDO2, SERPINA10, KB-1980E6.2, CCNB3P1, NEDD4, PTCHD1, ATP10B, ZNF169, NPAP1, ZNF333, RP11-484L7.1, PDZD7, MPV17L, SLC27A5, CFAP74

Transcription factor: ZNF891 (zinc finger protein 891)
